Organism: Sus scrofa
Source: Gene Ontology annotations
Aspect: biological process
Evidence codes: IBA biological aspect of ancestor; IEA electronic annotation

Genes annotated directly (4):
- TSEN34 (tRNA splicing endonuclease subunit 34): involved in, IEA
- TSEN54 (tRNA splicing endonuclease subunit 54): involved in, IBA; IEA
- TSEN2 (tRNA splicing endonuclease subunit 2): involved in, IBA; IEA
- CLP1 (cleavage factor polyribonucleotide kinase subunit 1): involved in, IEA

GO term: tRNA-type intron splice site recognition and cleavage
RNA processing that begins when the tertiary structure of a tRNA type intron is recognized, and ends when the endonucleolytic cleavage of the RNA at both the 5' and 3' splice sites occurs.
Identifier: GO:0000379
Parent terms: is a RNA processing; part of tRNA splicing, via endonucleolytic cleavage and ligation
